Organism: Homo sapiens
Source: Enrichr library Virus-Host PPI P-HIPSTer 2020
Set type: human proteins that interact, or are predicted to interact, with a virus or viral protein
Resource: http://phipster.org/

Genes (58):
APC, APOA4, APP, ATM, BAG3, BIN1, CBL, CDK2, COQ7, CUL1, DNM1, DSP, DYNC1H1, EFS, EP300, ESR1, EZR, GRB2, GRK2, HGS, HMOX2, HSCB, HSPA4, IFNE, IGSF8,
IL12B, MARVELD2, MSN, OR10H3, OR10J1, OR51G1, OR5T1, OR6S1, PIK3R1, PIK3R3, PLS3, RB1, RBL1, RBL2, SDHD, SFN, SNX6, SOX2, SPTAN1, SRC, STAT1, STAT3, STX10, STX6, TERF1,
TERF2, TSG101, YWHAB, YWHAE, YWHAG, YWHAH, YWHAQ, YWHAZ

Gene set: Human T-cell leukemia virus type I gp46 SU (gene: env)
